Organism: Saccharomyces cerevisiae S288C
Source: Alliance of Genome Resources disease annotations
Evidence codes: IEA electronic annotation

Associated genes (2):
- SEC61 (translocon subunit SEC61): implicated via orthology, IEA based on SEC61A1 (Hsa)
- SSH1 (Ssh1p): implicated via orthology, IEA based on SEC61A1 (Hsa)

Further genes annotated to more specific terms (1):
PKC1

Disease: common variable immunodeficiency
An agammaglobulinemia that is characterized by low Ig levels with phenotypically normal B cells that can proliferate but do not develop into Ig-producing cells and that results in insufficient production of antibodies needed to respond to exposure of pathogens.
Identifier: DOID:12177
Synonyms: acquired agammaglobulinemia; acquired hypogammaglobulinemia; common variable agammaglobulinemia; common variable hypogammaglobulinemia; common variable immune deficiency; common variable immunodeficiencies
Parent terms: is a agammaglobulinemia
Child terms with annotated genes: autoimmune lymphoproliferative syndrome type 3 (1)
